DMRT1 (doublesex and mab-3 related transcription factor 1)
Homo sapiens, ChEA3, ARCHS4 co-expression library

Content: the 300 genes whose expression follows the factor's most closely across public RNA-seq samples

Co-expressed genes (300):
TGIF2LY, CFTRP3, TACR3, RHOXF1, CATSPER4, DAZL, CT55, RBMXP2, RXFP2, CATSPER1, TEX11, PIWIL2, ADCY10, RNF17, KLHL10, DCAF4L1, DCAF4L2, RBMY1E, TIMD4, LRGUK, USP9YP11, ZPBP, TAF7L, TEX15, DAZ4,
TCAM1P, PIWIL1, LUZP4, AKAP3, TSPY7P, STK31, PIWIL3, SOHLH1, ANHX, OR4L1, AURKC, VN1R87P, FHL5, CCDC39, SSX3, MBOAT1, IL1RAPL2, TKTL1, HENMT1, XKRY, CDY1, PRYP4, SSX2, CDY2A, HERC5,
RAD17, BEND4, SLC26A8, H2BW1, XKRYP7, TGIF2LX, TSPY2, TBL1YP1, SSX2B, TSPY6P, BPY2, BPY2B, BPY2C, SIRT4, TLR10, DDX4, HPRT1, TDRD10, RBMY1A1, HORMAD1, RBM46, PRYP3, CATSPER2, PTBP1P, IFIT1B,
IL23A, CCDC40, ZNF518A, RBMY1F, MAGEA9B, TSPYL5, TENT5D, SMC3, GUSBP8, MORC1, AIRE, CSMD1, MATR3, DNAH7, SYCP3, CT45A6, GUSB, RUNX3, TDRD6, TUBA3D, CCDC73, TPTE, SMC1B, SPZ1, ZNF355P,
SIGLECL1, RBMY1B, ANKRD26P1, TSPY10, CATSPER2P1, PNLDC1, DPRXP6, OAZ3, SPG7, CCDC117, ASCL1, LHCGR, ELAVL2, CEACAM22P, ARGFX, OR4A11P, HFM1, DYDC1, MAEL, DNAI1, GAGE12H, CT45A10, PTBP2, HDGFL1, CATSPER3,
TSPY1, DPY19L2P1, TDRD9, CYP21A1P, GAGE12J, FAM162B, DNAI7, DDX25, USP31, AKAP17BP, MEI1, FMR1NB, OR10K1, NOXRED1, NANOS3, MAGEC2, GAGE2A, NF1P11, FANCM, TDRD12, COBL, ABRAXAS1, MAP7D2, DAZ3, PTBP1,
PPID, OR5M2P, IL36A, ZNF280B, ZNF98, PASD1, IL18R1, ZNF733P, ASZ1, NME2P1, TFDP3, DDX43, DNAH11, MAGEB1, TEX14, CT45A1, TBL1Y, DSCR8, PLSCR2, ZNF962P, DCAF12L1, PDPN, CCDC150, TUBD1, PAGE2B,
ZNF555, CCT6B, CT45A7, FAM133A, TOPAZ1, M1AP, TEKT2, TSSK4, RNF215, HECW2, KRT17P4, OR5K3, BRCA2, MPC1L, IGKV2D-38, HSFY1, DPEP3, DUSP22, MAGEB16, UBLCP1, ADAD1, ATP6V0D2, HMGB1P10, MAGEB2, CT45A3,
SHBG, LYZL1, DAZ2, RBAK, IFIT1, ALG11, RUNX1, IL1R2, FBXO45, TUBA3E, S100PBP, KIT, IL1RAPL1, OTUD4P1, YY2, CBL, ZNF200, VCY, VCY1B, POTEC, NANOGP1, CPXCR1, GIP, SNRPEP3, FAM9B,
ZNF99, FAM186A, PRSS50, SPATA16, BNC1, LRRC32, RPS4Y2, TSPYL6, SYT6, GPHA2, KRABD1, DNAH1, EDRF1, ZNF19, SLC25A31, ESR2, KATNA1, EPB41L4A, SLC2A14, LEMD3, TSPY8, DMRTB1, INHA, NAALADL2, LPO,
GMFB, FYTTD1, ARHGEF26, PKD1L2, MOV10L1, DNAAF1, ZNF556, OR6C76, BRDT, KRT12, TSPY4, PARP2, CERT1, NLGN4X, RBPJ, WDR87, DAZ1, RGPD5, CPEB1, UTP14C, PTPN3, ARFGEF1, NLGN4Y, ZNF676, RBMXL2,
FRMD5, CSE1L, NXF2, ESCO2, SACK1D, FAM221A, HSF2, LRRC36, USP1, SHE, ESX1, INTS8, SSX4, SSX4B, KIR3DX1, G2E3, NR6A1, TPTE2, TEX12, PTPN12, TPTE2P2, GFRA3, SPATS2, KCNV2, NPFFR1
